# OV-90

Organism: Homo sapiens
Source: Enrichr library DepMap CRISPR GeneDependency CellLines 2023
Set type: genes whose CRISPR knockout reduces the fitness of a cancer cell line
Resource: https://depmap.org/

Genes (413):
IDH3A, RAB6A, KRT8, CAND1, PRRC2A, TRIM28, TAPT1, NME2, STXBP3, NUP42, PTDSS1, PIAS1, DPH5, AIFM3, ZNF217, VEZF1, UBAP2L, RPSA, GGT1, TTC7A, RNASEH2C, ODR4, MYBL2, ASH2L, LCMT1,
DPH1, PARD3, WDR70, ENDOG, POLR1G, SUPT7L, STAG1, RABL2A, MKI67, P2RX6, MED25, SOWAHC, SUZ12, ATP5ME, RPL15, ZCCHC7, KLHL22, ERCC6L, ACSL3, ADNP, STAT3, CNOT9, NDE1, TEDC2, SIGLEC11,
UFM1, MAPRE1, PBX2, ANKRD49, PTMS, GATAD2A, SNRPD3, MAPK1, NAF1, H3-3B, UFL1, CEP44, IPO5, YPEL1, HSP90AA1, WDR36, NSMCE4A, FBXO11, ESCO2, ARF6, E2F3, SLC39A10, NIPBL, KLF5, KRT33A,
PRPF39, RANBP1, WAC, SEPTIN9, MED19, CIT, STX4, NDUFS1, SSBP1, RICTOR, RPRD1B, TACC3, DDRGK1, H2BC3, TMSB10, INTS4, HEXIM1, HAPSTR1, HDAC8, THRAP3, ADAT3, PRR15L, UTP14A, NUTM2A, MED24,
INTS13, SERPIND1, MBTPS2, CHD8, STT3A, OR4N2, TRIM43, CAB39, RGP1, TADA2A, ILK, COA7, ITGAV, MRPL58, SLC7A4, GATC, SGO2, UBE2V1, DNAJA1, CEP350, KRTAP5-1, STAMBP, PPP2R2A, MCMBP, SETDB1,
IRS1, AQP7, RNASEH2A, CTAGE9, CCDC74A, PPM1G, PKN2, CTC1, AIFM1, ZZZ3, CKS2, RNF40, SAMD4B, LCE1F, UBE2Z, POLR2M, DICER1, CXXC1, SNAP29, TAF5L, HMGN1, OR1E2, RTRAF, COG6, EAF1,
FCGR1A, RTTN, IGF1R, SETD2, CCP110, HNRNPA1L2, EIF3K, TUBB4B, METTL1, PDCD5, PI4KB, TXNRD1, SLC25A28, NDUFB8, NSMCE2, DDA1, GLRX3, INTS15, LSM14A, CYC1, ARMC5, SPATA31A7, NSMCE1, EFR3A, ANTXRL,
ZNF622, LCE1B, RPS2, FERMT2, SLK, CEPT1, CYB5R4, RASA4, ITGB5, INTS14, TBC1D10B, TYRO3, ZNF74, NFYA, C9orf78, CCDC12, HUS1, STAT5A, RNF168, PRAMEF18, WARS2, CDIN1, EXOC2, ACACA, BRCA2,
RRN3, KRTAP10-9, TADA2B, ELOF1, HIKESHI, HNRNPR, AAAS, THAP5, KEAP1, CENPF, STAG2, DROSHA, SMG1, CBLL1, SMARCD1, KLHL12, KRTAP5-3, TSPYL5, RAB10, OST4, CCNC, NACA2, UBA5, BRAF, LRRC37A3,
SLC25A5, TMEM167A, HAP1, CCDC77, EXOC4, SALL4, RGPD4, NFATC2IP, SAFB, HNF1B, ZNF143, LCE2C, SNRNP48, TCERG1, RCOR1, MED10, TADA1, THOC6, UBB, SAP130, EEF1A1, CEP97, MEIOC, DCTN1, GOLGA8N,
HIC2, ZFX, JAK1, DPY30, ATP2B1, DPH2, SINHCAF, SLC25A38, NUP35, FRG2C, TBC1D31, KRTAP21-1, SREBF1, SULT1A1, ID2, H3C11, BAP1, SMCHD1, PTAR1, PYM1, ANKRD52, PC, TRIR, INTS10, SPECC1L,
NSUN4, CCDC137, SPAG5, KLHL11, RPS10, PIK3CA, PARN, COA5, HEATR3, UFC1, RPL7L1, SMARCA4, FBLIM1, HSF1, SVBP, CDC42SE1, KIF14, WRAP73, RPL36A, PALB2, THAP7, EIF1AY, RBM10, PFDN4, TUBD1,
TEN1, CHTF8, MIIP, RAB36, RIMBP3, NUP37, ARPC2, CBFB, MXRA7, COG2, SSBP3, GRAP, COG7, SUMO2, NFRKB, GNG5, VEZT, GOLGA6L6, CD2BP2, ZNHIT1, DDX19A, LSM12, UBE2S, EIF5AL1, PARD6B,
EIF3L, PDE12, PTBP1, USE1, SOX2, NFE2L2, DOCK7, KRTAP9-6, PIK3R4, AGAP9, TRNAU1AP, MED15, GATA6, YEATS2, SPCS1, MAP2K1, RMI2, RPL21, CYFIP1, RPL35A, ARHGEF7, MICOS13, PSMG1, SPRING1, ZNF91,
TWF1, ARHGEF5, STRIP1, MED7, KDM5C, TNPO1, SLC33A1, DPH6, DOLK, TADA3, POM121, NCKAP1, DPY19L2, HSBP1, DDX1, IREB2, SNRPA, RPL6, TSC22D2, TAF1D, KATNB1, ATXN10, ICE2, EXOC8, SCARF2,
AASDHPPT, MICOS10, THAP12, PPP6C, KMT2D, MPHOSPH6, LZTR1, TPRKB, NPM1, PTK2, ZNF593, YAP1, TAF6L, FASN, PRDM10, KAT2A, LARP6, FAM50A, ASCC3, GGTLC1, OTUD5, RPL13A, OR4K1, C1D, ATP23,
ARID5A, LIG3, NPEPPS, EHMT2, UBR5, ATP5MG, GOLGA8R, RPL23A, C18ORF21, KRTAP4-3, TIPRL, CDK5RAP3, UNC50
